# PD227918

Organism: Homo sapiens
Source: Probes & Drugs

Targets (4):
- FTL (ferritin light chain): biochemical pActivity 4.5
- NPC1 (NPC intracellular cholesterol transporter 1): biochemical pActivity 5.45
- RAB9A (RAB9A, member RAS oncogene family): biochemical pActivity 5.75
- RORC (RAR related orphan receptor C): biochemical pActivity 4.65
